# complement component C3a receptor activity (GO:0004876)

Organism: Mus musculus
Source: miEAA, GO Annotations indirect mature

microRNAs (9):
- mmu-miR-1194
- mmu-miR-1912-3p
- mmu-miR-1933-3p
- mmu-miR-3074-2-3p
- mmu-miR-3097-3p
- mmu-miR-431-5p
- mmu-miR-669e-5p
- mmu-miR-717
- mmu-miR-802-5p
